CD14+ monocyte, Brain
Mus musculus, CellMarker 2.0

Cell Ontology: CL:0001054
Papers: Benchmarking atlas-level data integration in single-cell genomics. Nature methods 2021 (PMID 34949812)
Tissue: Brain
Condition: normal

Marker genes (1):
- Cd14 (CD14 antigen): experiment (PMID 34949812)
